negative regulation of cell size (GO:0045792)
Mus musculus, miEAA, GO Annotations indirect mature

microRNAs (64):
- mmu-let-7b-5p
- mmu-miR-101a-3p
- mmu-miR-1192
- mmu-miR-124-3p
- mmu-miR-133a-3p
- mmu-miR-144-3p
- mmu-miR-148a-3p
- mmu-miR-149-5p
- mmu-miR-150-5p
- mmu-miR-152-3p
- mmu-miR-155-5p
- mmu-miR-15a-5p
- mmu-miR-17-5p
- mmu-miR-181a-5p
- mmu-miR-182-5p
- mmu-miR-188-5p
- mmu-miR-18a-5p
- mmu-miR-199a-3p
- mmu-miR-19a-3p
- mmu-miR-19b-3p
- mmu-miR-205-5p
- mmu-miR-20a-5p
- mmu-miR-214-3p
- mmu-miR-216a-5p
- mmu-miR-217-5p
- mmu-miR-21a-5p
- mmu-miR-23a-5p
- mmu-miR-26a-5p
- mmu-miR-26b-5p
- mmu-miR-297a-5p
- mmu-miR-29b-1-5p
- mmu-miR-301a-3p
- mmu-miR-3065-5p
- mmu-miR-31-5p
- mmu-miR-324-3p
- mmu-miR-335-3p
- mmu-miR-342-5p
- mmu-miR-344d-3p
- mmu-miR-344e-3p
- mmu-miR-3473a
- mmu-miR-365-3p
- mmu-miR-369-3p
- mmu-miR-370-3p
- mmu-miR-374b-5p
- mmu-miR-410-3p
- mmu-miR-466f-5p
- mmu-miR-466h-5p
- mmu-miR-466j
- mmu-miR-466m-5p
- mmu-miR-466q
- mmu-miR-486a-5p
- mmu-miR-494-3p
- mmu-miR-495-3p
- mmu-miR-499-5p
- mmu-miR-541-5p
- mmu-miR-568
- mmu-miR-666-3p
- mmu-miR-669m-5p
- mmu-miR-687
- mmu-miR-696
- mmu-miR-709
- mmu-miR-9-5p
- mmu-miR-96-5p
- mmu-miR-99b-5p
